Organism: Homo sapiens
Source: CellMarker 2.0
Tissue: Kidney
Condition: normal

Marker genes (11):
- ATP2B1 (ATPase plasma membrane Ca2+ transporting 1): review (PMID 34843404)
- TRPV5 (transient receptor potential cation channel subfamily V member 5): review (PMID 34843404)
- S100G (S100 calcium binding protein G): review (PMID 34843404)
- EGF (epidermal growth factor): review (PMID 34843404)
- SCNN1B (sodium channel epithelial 1 subunit beta): review (PMID 34843404)
- SCNN1G (sodium channel epithelial 1 subunit gamma): review (PMID 34843404)
- CALB1 (calbindin 1): review (PMID 34843404)
- KCNE1 (potassium voltage-gated channel subfamily E regulatory subunit 1): review (PMID 34843404)
- SLC8A1 (solute carrier family 8 member A1): review (PMID 34843404)
- TRPM6 (transient receptor potential cation channel subfamily M member 6): review (PMID 34843404)
- KLK1 (kallikrein 1): review (PMID 34843404)

Cell type: Connecting tubular cell, Kidney
Papers: Multiplexed droplet single-cell sequencing (Mux-Seq) of normal and transplant kidney. American journal of transplantation : official journal of the American Society of 2021 (PMID 34687145) | How Many Cell Types Are in the Kidney and What Do They Do. Annual review of physiology 2021 (PMID 34843404)
